PMC4836208 F1
Homo sapiens, Enrichr library PFOCR Pathways 2023

Study: PMC4836208
Set type: genes read from a pathway figure of a published paper
Resource: https://pfocr.wikipathways.org/

Genes (23):
BCL2, BMI1, CCN1, CUL3, E2F1, FOXM1, GLI1, GLI2, GLI3, GSK3B, HES1, HHIP, IGFBP3, IGFBP6, ITCH, MEF2C, NANOG, NUMB, PDGFRA, SMO, SOX2, SPOP, SUFU
